Organism: Gallus gallus
Source: Gene Ontology annotations
Aspect: biological process
Evidence codes: IEA electronic annotation

Genes annotated directly (1):
- SLC18A2 (solute carrier family 18 member A2): involved in, IEA

GO term: serotonin secretion by mast cell
The regulated release of serotonin by a mast cell or group of mast cells.
Identifier: GO:0002552
Parent terms: is a serotonin secretion involved in inflammatory response; is a establishment of localization in cell; is a exocytic process; part of mast cell degranulation
